snRNP binding
Arabidopsis thaliana, Gene Ontology annotations

Binding to a small nuclear ribonucleoprotein particle.

Identifier: GO:0070990
Parent terms: is a ribonucleoprotein complex binding
Child terms with annotated genes: U1 snRNP binding (2)
Aspect: molecular function
Evidence codes: IBA biological aspect of ancestor

Genes annotated directly (2):
- AT5G44500 (Small nuclear ribonucleoprotein family protein): enables, IBA
- smB (small nuclear ribonucleoprotein associated protein B): enables, IBA

Further genes annotated to more specific terms (2):
AT2G16940, STIPL1
